Organism: Homo sapiens
Source: Harmonizome dataset COSMIC Cell Line Gene CNV Profiles
Set type: cell line
Association: gene-cell line associations by copy number variation of gene across cell lines
Measurement: copy number variation by microarray

High copy number (904):
SNORD115-37, MYO19, NTNG2, ANGPTL2, MED27, ODAPH, NUP54, THAP6, SNORD115-41, TTF1, NRON, NAAA, CXCL11, CCNG2, USO1, RALGPS1, PPEF2, CCNI, SNORD115-15, LHX2, G3BP2, SNORD115-48, SOWAHB, CXCL9, ZBTB34,
CCL4L2, SNORD115-31, SNORD115-30, SNORD115-33, SNORD115-44, SNORD115-45, SNORD115-13, SNORD115-11, SCARB2, FAM47E, ZBTB43, RCHY1, CNOT6L, SNORD115-40, CFAP77, ART3, SNORD115-17, SNORD115-39, SNORD115-38, SNORD115-32, SNORD115-35, GARNL3, CCDC158, FAM47E-STBD1, SNORD115-14,
LOC441025, SNORD115-47, LOC100505795, CXCL13, CXCL10, TBC1D3H, TBC1D3C, SHROOM3, MIR4450, MVB12B, SNORD115-16, DDX31, SNORD115-24, SNORD115-27, SETX, SEPTIN11, SNORD115-25, SNORD115-26, SNORD115-22, LMX1B, ZNHIT3, BARHL1, SNORD115-28, CDKL2, STBD1,
SNURF, LOC400794, PCTP, MKRN3, MGST3, FAM78B, PBX1, SNORD115-2, SNORD115-3, CCL23, SNORD116-10, SNORD116-12, METTL18, MIR4508, CCL3L1, MIR2909, SNORD116-25, SDAD1, SNORD116-5, RXRG, C19orf53, YJU2B, SELE, MIR194-2, CCL15-CCL14,
TMCO1, ZSWIM4, SNORD116-29, SNORD116-20, MIR3658, SNRPN, SLC22A11, SLC22A12, SNORD116-19, SNORD116-18, SNORD116-11, MIR921, TBC1D3B, SELL, AATF, F5, ALDH9A1, NDN, SNORD116-16, SNORD116-15, SNORD116-13, UCK2, ATG2A, SNORD116-26, SNORD116-24,
CCL5, CCL4, CCL3, MIR601, LRRC52, CACNA1A, CCL3L3, LYZL6, SNORD116-22, SNORD116-23, SNORD116-28, SNORD116-3, SNORD116-1, SNORD116-4, SNORD116-8, NPAP1, SNHG14, CRB2, SNORD109B, LOC440700, SNORD116-2, MIR192, RDM1, SELP, CCL14,
CCL15, CCL16, ANKFN1, CCL18, MRI1, DENND1A, SNORD115-1, MAGEL2, LMX1A, MRRF, MIR4478, TRPT1, SPDYC, TM7SF2, RASGRP2, FAU, NUDT22, FLRT1, CDCA5, CATSPERZ, MAP4K2, EHD1, PRDX5, GPR137, STIP1,
LHX6, RSAD1, VEGFB, STRBP, MIR600HG, NOG, TTLL11, ACSF2, CDC42BPG, C17orf78, SYVN1, LOC100996455, PPP2R5B, TRMT112, BATF2, ATL3, PLCB3, MMD, MIR1237, OR1J1, OR1J2, DNAJC4, BAD, PPP1R14B, SAC3D1,
CHAD, MYCBPAP, MRPL49, ZNHIT2, POLA2, GPHA2, PYGM, SLC22A20P, CCDC88B, OR1N1, OR1N2, PWRN1, RBM18, GOLGA6L2, SF1, PLAAT3, FMO2, NAALADL1, SPINDOC, PTGS1, MEN1, RPS6KA4, MAJIN, TMEM100, DAB2IP,
FERMT3, ARL2-SNX15, MIR1295A, MIR1295B, ESRRA, ARL2, FMO4, VPS51, FMO1, ZFTA, OR1L8, ZFPL1, FKBP2, OR1J4, CAPN1, KCNK4, MORN5, FMO3, NRXN2, GORAB, TOP1P1, NDUFA8, FMO6P, CPNE4, ACACA,
OTUB1, SLC35B1, MIR4699, FMOD, HLF, CACNA1G-AS1, OTOGL, MIR4524B, PTPRQ, XYLT2, ITPKB, MARK2, PARP1, EPN3, MROH9, NGFR, CEP170, MIR4524A, LIN7A, STUM, MIR618, RTN3, MYF6, SPOP, MYF5,
MACROD1, COX8A, MRPL27, LRRC59, NAA40, TADA2A, SPATA20, EME1, RCOR2, ACSS3, NXPH3, MIR617, DUSP14, CA10, OR14A16, OR2B11, SOX13, DLX4, MAP2K6, LOC284080, LINC00303, OR2W5, COX11, VCP, SDCCAG8,
OR2W3, PIGO, AKT3, LOC255654, ABCA6, ZNF496, ABCA5, PHB1, SGCA, MIR301A, LAX1, DNAJB5, PHF24, NLRP3, CNST, OR2G3, PRELP, OR2G2, GCSAML, FLJ45513, SCCPDH, SMG8, PPP1R9B, ZNF695, OR13G1,
ZC3H11A, FANCG, ZBED6, ZNF670-ZNF695, ZNF669, MIR4677, MIR454, SNORA77, H1-9P, DLX3, STOML2, SAMD14, OR2T8, OR2C3, OR1C1, MIR4736, SPATA31F2P, COL1A1, LINC00260, ZNF670, CACNA1G, SPATA31G1, OR6F1, OPTC, OR11L1,
ATOSB, ZNF124, MIR4729, OR2L13, ATP8B5P, ATP2B4, PRR11, ABCA9, ITGA3, PDK2, VN1R5, TFB2M, GCSAML-AS1, SNRPE, TMEM92, LINC02897, MIR3916, ABCA10, TRIM58, YPEL2, GDPD1, TMEM79, MKS1, LPO, ANKRD40CL,
SUPT4H1, SPATA31F1, OR4D1, CCL21, DDX52, VHLL, ARID3C, KAT7, OR4D2, EMSY, SPMIP6, AMZ2P1, CCL27, LUC7L3, SPAG9, PMF1-BGLAP, GNGT2, SKA2, SMG5, CNTFR, PAQR6, MIR4307, ANKRD40, HNF1B, ZNF652,
SLC25A44, ABCA8, SNTA1, PMF1, ABI3, GALT, TOB1-AS1, GNA13, EPX, MSX2P1, PHOSPHO1, SEPTIN4, TOB1, AHCTF1, SYNRG, SEMA4A, FAM117A, IL11RA, MIR142, ABCC3, DHX40, DNAI1, CCT3, PTRH2, RPP25L,
FAM219A, TSACC, MTMR4, GLMP, SIGMAR1, BGLAP, STXBP4, TSPOAP1, CCL19, WFIKKN2, TAC4, MPO, ENHO, DCTN3, FLJ40194, RGS9, COA4, TSPOAP1-AS1, RPS3, PLEKHB1, KCNJ2-AS1, TBC1D3, SNORD15A, SNORD15B, KIF2B,
LOC440434, MIR9-1HG, B4GALNT2, MIR9-1, TRIM37, MIR21, MIR10A, THAP12, KCNJ16, TUBD1, HOXB8, PAAF1, GIP, IGF2BP1, LMNA, LRRC32, MRPL48, RAB6A, HOXB3, RHBG, HOXB4, HOXB7, HOXB5, KLHL35, CLTC,
UCP2, CA4, CALM1, LOC653653, SNORA11B, CBFA2T2, HOXB-AS3, ATP5MC1, NRDE2, GUCY2EP, KCNJ2, KCNK13, SKAP1, LINC00642, UBE2Z, FAM168A, TPBGL, GDPD5, MIR326, TDP1, EFCAB11, TTLL6, MIR196A1, ARRB1, NEU3,
EML5, SPATA7, UCP3, GPR68, SOCS7, CALCOCO2, SNF8, MIR3185, HOXB13, HOXB-AS1, HOXB9, HOXB2, TTC7B, RELT, PPM1E, HOXB1, HOXB6, CCDC88C, ZC3H14, DNAJB13, TEX14, PPME1, RPS6KB1, TTC8, PSMC1,
FOXN3, MRPL45, FOXN3-AS1, KCNK10, RAD51C, RNFT1, FOXN3-AS2, DGLUCY, ATG16L2, STARD10, MIR4737, ARHGEF17, SLCO2B1, P2RY2, P2RY6, PDE2A, GPR179, MIR139, HEATR6, ARAP1, MIR4692, P4HA3, TBC1D3P1-DHX40P1, OR2AT4, NDUFS8,
GDF5-AS1, FCHSD2, SPCS2, SNORA21, GDF5, SRCIN1, LASP1, SACK1C, MLLT6, RPL23, EIF6, PGM2L1, MIR4734, LASP1NB, MMP24, EPOP, MIR4691, TCIRG1, MIR4726, MMP24OS, MIR4727, ARHGAP23, PROCR, ALDH3B1, C20orf173,
XRRA1, CEP250, SPMAP1, FBXO47, PSMB3, RAE1, CHKA, CWC25, MTRNR2L3, MIR499A, RBM38, PCGF2, EDEM2, MIR499B, C11orf24, TRPC4AP, MIR4325, PIP4K2B, CLPB, UNC93B1, CISD3, SPO11, LRRC37A11P, SEC23A, GEMIN2,
LINC01551, WFDC12, ZBP1, APPBP2, KMT5B, KCNS1, CHCT1, ACSS2, STK4-DT, SEMG2, POLD3, SEMG1, PCK1, PPM1D, GSS, RTF2, MIR5095, LOC100131347, CTCFL, FOXG1, PNN, MYH7B, GCNT7, MIR4532, PRKD1,
BMP7, TRAPPC6B, FAM209A, FAM209B, LIPT2, MIA2, PI3, STK4, KCNE3, WFDC5, BCAS3, MIMS2, MIR548AI, PREX1, LINC00494, AURKA, CSE1L, RAB22A, TOMM34, USP32, CIMIP1, LRP5, TFAP2C, PMEPA1, ARL5C,
MAP1LC3A, ARFGEF2, KCNB1, NCOA6, TP53INP2, MIR644A, DYNLRB1, GGT7, LINC00639, HMGB3P1, DDX27, ZFAS1, NCOA3, KCNK15, APCDD1L-DT, PTGIS, ZMYND8, ITCH, PABPC1L, LOC100131496, LOC100506384, STX16, SNORD12B, PHACTR3, SNORD12C,
RIMS4, PIGU, CSTF1, SSTR1, STAU1, CASS4, R3HDML, VAPB, APCDD1L, CLEC14A, CCN5, ADA, SNORD12, ZNFX1, YWHAB, PLXDC1, PPP4R1L, NPEPL1, CACNB1, MIR296, LINC01620, FITM2, PEDS1-UBE2V1, HNF4A, RPL19,
MIR4503, SLC9A8, PEDS1, B4GALT5, SPATA2, SULF2, MIR298, SNAI1, RNF114, GNAS-AS1, GDAP1L1, TTPAL, FOXA1, STAC2, MIR3646, UBE2V1, TTC6, MC3R, CEBPB, SERINC3, THRA, PKIG, KCNG1, SLC25A21-AS1, MIPOL1,
NKX2-1, MIR645, MOCS3, NKX2-8, DPM1, PARD6B, PAX9, BCAS4, SNORD124, FBXL20, PSMD3, MED1, PRPF3, SFTA3, SNORD56, MBIP, MED24, RIPOR3, CSF3, ADNP, MIR3194, MRPS21, SALL4, PTPN1, ATP9A,
NFATC2, SLC25A21, GSDMA, LRRC3C, RPRD2, CBLN4, TARS2, ECM1, ORMDL3, FALEC, MCL1, MIR4257, ADAMTSL4, DPPA3, GSDMB, ZFP64, DOK5, CDK12, CYP24A1, TSHZ2, MIR4756, PFDN4, ZPBP2, BCAS1, SUMO1P1,
ZNF217, NEUROD2, PPP1R1B, STARD3, PNMT, TCAP, MIEN1, PGAP3, ERBB2, GRB7, MIR4728, IKZF3, SNORD115-8, SNORD115-6, SNORD115-7, C1orf53, SNORD115-4, SNORD115-10, LHX9, SNORD115-9, SNORD115-5, PWRN2, MRPS14, CACYBP, AGA,
TNN, KIFAP3, MIR3119-2, FIRRM, SCYL3, KIAA0040, MIR3119-1, NTMT2, RABGAP1L, PDCL, RC3H2, OR5C1, SNORD90, OR1K1, DENND1B, OR1B1, OR1L3, OR1L6, RABGAP1, OR1L1, LGALS8, OR1Q1, MIR572, ZBTB6, GPR21,
OR1L4, HS3ST1, ZBTB26, CDC42EP2, HEATR1, CFHR3, CFHR1, CRB1, ZBTB41, PRRX1, PPFIA2, CFHR4, SMYD3, F13B, TOM1L1, CFHR2, UNC13B, ASPM, MIR4735, CFHR5, CFH, HSF5, NOVA1, RNF43, CHEK2P2,
HERC2P3, KCNT2, LINC00645, VMP1, MACROD2, GOLGA8CP, GOLGA6L6, HERC2P7, AUTS2, RPS6KA5, PTPN21, REREP3, C2CD3, POTEB, NBEAP1, NF1P2, LOC727924, LOC646214, OR4N4, OR4N3P, OR4M2, CXADRP2, CHRDL2, ARHGAP42, RNF169,
CNTN5, MIR4696, FBXO33, FAM86C2P, LOC100288846, PGR, TRPC6, LOC101054525, MIR3920, MMP1, MMP13, MMP12, WTAPP1, ANGPTL5, MMP10, MMP8, MMP27, MMP3, SCARNA20, CEP126, BIRC2, YAP1, BIRC3, MMP20, CFAP300,
TMEM123, PPP6R3, MMP7, SNORD112

Low copy number (9):
DYNC1LI1 GLB1 CMTM6 TRIM71 CCR4 CNOT10 ZNF737 ZNF826P DMD

Set: BT-474
